Organism: Homo sapiens
Source: miEAA, miRPathDB GO Biological process mature

microRNAs (16):
hsa-miR-296-3p, hsa-miR-8057, hsa-miR-652-3p, hsa-let-7g-3p, hsa-miR-193b-3p, hsa-miR-34a-5p, hsa-miR-186-5p, hsa-miR-146a-3p, hsa-miR-5693, hsa-miR-6822-3p, hsa-miR-3940-5p, hsa-miR-6839-3p, hsa-miR-4507, hsa-miR-4766-5p, hsa-miR-1276, hsa-miR-760

microRNA set: nucleosome assembly
